Gene set: hemiplegic
Species: Homo sapiens
Database: Harmonizome dataset GeneRIF Biological Term Annotations
Set type: biological term
Association: gene-biological term associations from literature-supported statements describing functions of genes
Measurement: association by literature curation

Genes (9):
- ATP1A2 (ATPase Na+/K+ transporting subunit alpha 2)
- ATP1A3 (ATPase Na+/K+ transporting subunit alpha 3)
- CACNA1A (calcium voltage-gated channel subunit alpha1 A)
- CALCA (calcitonin related polypeptide alpha)
- DRD2 (dopamine receptor D2)
- IL4 (interleukin 4)
- IL6 (interleukin 6)
- PRRT2 (proline rich transmembrane protein 2)
- SCN1A (sodium voltage-gated channel alpha subunit 1)
